Organism: Homo sapiens
Source: Harmonizome dataset COMPARTMENTS Curated Protein Localization Evidence Scores
Set type: cellular component
Association: protein-cellular component associations by integrating evidence from manual literature curation
Measurement: association by literature curation

Genes (76):
- JADE1 (jade family PHD finger 1)
- EP400 (E1A binding protein p400)
- EPC1 (enhancer of polycomb 1)
- KAT7 (lysine acetyltransferase 7)
- KAT5 (lysine acetyltransferase 5)
- RUVBL2 (RuvB like AAA ATPase 2)
- RUVBL1 (RuvB like AAA ATPase 1)
- BRPF1 (bromodomain and PHD finger containing 1)
- BRPF3 (bromodomain and PHD finger containing 3)
- KANSL1 (KAT8 regulatory NSL complex subunit 1)
- KANSL2 (KAT8 regulatory NSL complex subunit 2)
- KANSL3 (KAT8 regulatory NSL complex subunit 3)
- KAT8 (lysine acetyltransferase 8)
- KAT2A (lysine acetyltransferase 2A)
- KAT2B (lysine acetyltransferase 2B)
- DMAP1 (DNA methyltransferase 1 associated protein 1)
- ATXN7L3 (ataxin 7 like 3)
- TAF6L (TATA-box binding protein associated factor 6 like)
- JADE2 (jade family PHD finger 2)
- JADE3 (jade family PHD finger 3)
- TAF9B (TATA-box binding protein associated factor 9b)
- ACTL6A (actin like 6A)
- KAT6A (lysine acetyltransferase 6A)
- KAT6B (lysine acetyltransferase 6B)
- TAF10 (TATA-box binding protein associated factor 10)
- TAF12 (TATA-box binding protein associated factor 12)
- HCFC1 (host cell factor C1)
- SUPT3H (SPT3 homolog, SAGA and STAGA complex component)
- ENY2 (ENY2 transcription and export complex 2 subunit)
- ING3 (inhibitor of growth family member 3)
- ING5 (inhibitor of growth family member 5)
- ING4 (inhibitor of growth family member 4)
- TAF5L (TATA-box binding protein associated factor 5 like)
- MSL1 (MSL complex subunit 1)
- MEAF6 (MYST/Esa1 associated factor 6)
- SAP130 (Sin3A associated protein 130)
- MSL2 (MSL complex subunit 2)
- MORF4 (mortality factor 4 (pseudogene))
- BRD1 (bromodomain containing 1)
- BRD8 (bromodomain containing 8)
- TADA2A (transcriptional adaptor 2A)
- TADA3 (transcriptional adaptor 3)
- ASXL2 (ASXL transcriptional regulator 2)
- TADA1 (transcriptional adaptor 1)
- WDR5 (WD repeat domain 5)
- OGT (O-linked N-acetylglucosamine (GlcNAc) transferase)
- SGF29 (SAGA complex associated factor 29)
- PHF20 (PHD finger protein 20)
- TRRAP (transformation/transcription domain associated protein)
- TAF7 (TATA-box binding protein associated factor 7)
- USP22 (ubiquitin specific peptidase 22)
- MSL3 (MSL complex subunit 3)
- TAF2 (TATA-box binding protein associated factor 2)
- ACTB (actin beta)
- TAF9 (TATA-box binding protein associated factor 9)
- TAF4 (TATA-box binding protein associated factor 4)
- TAF5 (TATA-box binding protein associated factor 5)
- MCRS1 (microspherule protein 1)
- TAF6 (TATA-box binding protein associated factor 6)
- YEATS4 (YEATS domain containing 4)
- SUPT7L (SPT7 like, STAGA complex subunit gamma)
- MAP3K7 (mitogen-activated protein kinase kinase kinase 7)
- SUPT20H (SPT20 homolog, SAGA complex component)
- YEATS2 (YEATS domain containing 2)
- KAT14 (lysine acetyltransferase 14)
- POLE4 (DNA polymerase epsilon 4, accessory subunit)
- MBIP (MAP3K12 binding inhibitory protein 1)
- DR1 (down-regulator of transcription 1)
- POLE3 (DNA polymerase epsilon 3, accessory subunit)
- TADA2B (transcriptional adaptor 2B)
- KANSL1L (KAT8 regulatory NSL complex subunit 1 like)
- EP300 (EP300 lysine acetyltransferase)
- CREBBP (CREB binding lysine acetyltransferase)
- MRGBP (MRG domain binding protein)
- EPC2 (enhancer of polycomb 2)
- ZZZ3 (zinc finger ZZ-type containing 3)

Gene set: histone acetyltransferase complex
A protein complex that possesses histone acetyltransferase activity. (Gene Ontology, GO_0000123)
